Yy1 (YY1 transcription factor) (part 1 of 4)
Mus musculus, TFLink, small- and large-scale evidence

Targets (12711):
Mettl5, Nbas, Kcnk15, Carnmt1, Tubb3, Timp1, Tmem270, Mical3, Gja4, Plpp6, Hectd4, Pbdc1, Zfp871, Slc16a13, Tmem109, Numb, Cenpl, Poc1a, Herc4, Zfp11, Sec31a, Ndufa7, Pcdhb18, Usp32, Gm44501,
Ttk, Zfp729a, Top3a, Tbc1d10a, Rdh14, Sh3bp1, Hps4, Akirin1, Prr16, Ap3m1, Zfp995, Pcsk7, Lrrc4b, Rexo4, Gpd1l, Invs, Nono, Gon7, Trpm8, Mreg, Spmap2l, Cyp4f17, Myh7b, Zbtb7a, Itsn1,
Celf5, Wars2, Cox4i2, Osbpl7, Kctd20, Hinfp, Zrsr2-ps1, Mepce, Pole2, Hmga2, Olfm1, Polg, Agap1, Nrbp1, Slc39a8, Rmnd1, Dux, Gcn1, Sec22b, Arhgef5, Dlx1, Map1lc3b, Phf23, Tex261, Osgin1,
Exo5, Ndufa12, Pm20d2, Cda, Zfp365, Aldh4a1, L3mbtl4, Ywhae, Cd151, Batf2, Lsm8, Atg4c, Commd6, Bclaf1, Osm, Bst2, Rspo4, Rab3gap2, Epha5, Cacng8, Oxsr1, Metap1, Pierce2, Kif21a, Tmem9b,
Ank1, Ssr1, Pknox1, Foxred1, Ndufa11, Zdhhc2, Fam13b, Eddm13, Cdkn1a, Dst, Hif3a, Cmtr1, Zfp523, Gcfc2, Clybl, Ash1l, Crmp1, Fam184a, Wdfy2, Lmo4, Zfp119a, Psma8, Gmeb2, Lrrc4, Tmco4,
Gpr143, Dpysl2, Dppa2, Abcc6, Armc2, Vill, Prr23a2, Gm11168, Tuba4a, Irs2, Tmem62, Zfp369, Zfp866, Dnaja1, Prr36, Zdhhc15, Cox6b1, Fanca, Cdip1, Kremen1, Adad2, Gsta2, Man1a2, Sema4c, Socs4,
Tma16, Macroh2a2, Clint1, Lrpprc, Arhgap33, Pot1a, Prox1, Sgca, Rasl11a, Lingo3, Mtfr1l, Eid1, Skp1, Cbr1, Kctd9, Fbxl5, Psmc3, Gprin2, Kcnip3, Marchf10, Wnk4, Itga9, Greb1l, Fam107b, Strn4,
Phb1, Zfp975, Mthfr, Wdr3, Il7, Capn2, Ncoa6, Snx7, Atp13a1, Espl1, Mcub, Map3k6, Atp6v0a1, Tdrd7, Tmem191, Rrp7a, Rnaseh2c, Pgam1, Dync1li1, Ctnnbl1, Rgs7, H2ac12, Tspyl3, Gcc1, Wnk2,
Adamts4, Tmem132c, Zfp397, Psma4, Eif5a2, Dmrt2, Snx19, Smn1, Rdx, Iffo2, Dock8, Ss18l2, Stim2, Lctl, Ltbp1, Spsb3, Rae1, Pdik1l, Gm6871, Olfml1, Wfikkn2, Map2k3, Pcdhb3, Cebpb, Hint1,
Ubxn2b, Pum3, Gm12830, Gamt, Kctd21, Cryga, Rps2, Ipcef1, Slc6a9, Gtse1, Tm9sf4, Mtnd5, Plxna2, Clcn3, Rasgrp2, Ywhab, Doc2a, Ppp3ca, Megf10, Ebf4, Pkp4, Tle4, Hspa8, Nr3c2, Pex11a,
Sco1, 6430548M08Rik, Slc29a1, Bckdha, Brk1, Serinc3, Hcrt, Plpp1, Rfc4, Rit1, A430033K04Rik, Tmem63a, Sptbn1, Prdx5, Idh3b, Rfx8, Tmem215, Slc7a6os, Drg2, Cdca3, Mmd2, Tomm22, Cpeb2, Sh3rf3, Megf9,
Fsip2l, Fbxw17, Fkbp9, Sntb2, Trp53, Isy1, Acot2, Pde4b, Psmb3, Trappc6b, Spmip7, Cntn2, Ube4a, Slc18b1, Gpsm3, Snap25, Man1b1, Dip2b, Rtraf, Zdhhc18, Amhr2, Znhit3, Myt1l, Ywhah, Brip1,
Polg2, Fahd1, Rgs19, Rsph6a, Gm973, Nlrx1, Gm8237, Calm3, G3bp2, Itga2, Rhou, Shmt1, Rsrp1, Maneal, Atp5mg, Ap4b1, Xrcc4, Pi4kb, Slc6a12, Psmd1, Blnk, Fam167a, Tph1, Mex3b, Ank2,
Chordc1, Atp5f1d, Lrrc59, Slc7a8, Trrap, Slc27a1, Ptch2, Elp2, Cuedc1, Ldc1, Apba2, Zfp791, Ssr4, Svbp, 4930447C04Rik, Rpain, Dennd10, Prkci, Lamp3, Atp9a, Capn8, Add3, Fggy, Gsk3a, Psat1,
Tmem65, Lhx1, Vrk3, Lonrf3, Id3, Kif24, Rab11fip4, Tulp2, Obsl1, Gdnf, Sec23a, Frat1, Elovl6, Btbd6, Pprc1, Appl2, Ddhd2, Zc3h3, Cped1, Cux1, Nkiras2, Abhd14a, Rab36, Actr1b, Agl,
Eif5a, Mgp, Ezr, Fermt2, Gm2974, Tfip11, BC049762, Osbpl11, Dvl3, Ttll12, Nupr2, Slc35a5, Gtf2a1, Cd2ap, Pgpep1, Sfi1, Clstn3, B230217C12Rik, Commd4, Ginm1, Igsf9, Uchl5, M6pr, Rps9, Git1,
Dynlt1, Rbl1, Map1s, Pfn1, Krt40, Igf1r, St7, Abhd16a, Mmp16, Ier5l, Gm26965, Polm, Anapc16, Lgalsl, Zfp692, Bcl7a, Acsl6, Slc19a1, Dnlz, Ift172, En2, Adgrg1, Fam167b, Slc35a4, Ndufv1,
Tmed2, Pip4k2a, Txnrd2, Cntnap3, Cnbp, Pkdrej, Fam241b, Senp7, Cnksr3, Ift46, Fam171b, Mier2, Baz1b, Celf4, Ganc, Ttc12, Ndufs6, Lrrc32, R3hdm1, Wdr54, Phb2, Eml3, Cox14, Tfr2, Zfp764,
Ints3, H2-T13, Prex2, Ccdc18, Ankk1, Plekhh2, Pcbd2, Boll, Lrrn2, Hoxa3, Ybx1, Sart3, Il15, Hibadh, Kdm4d, Cse1l, Cnot7, Zfp319, Zmynd11, Chic2, Khdc3, Faap20, Fkbp4, Ccdc34, Prss8,
Dsn1, Hip1, Nol4l, Spata18, Lbr, Zfp420, Rnaseh2a, Sgk1, Gpsm1, Fbxw8, Nlrp4c, Cdc45, Gsta4, Pcsk4, Hdac9, Klc1, Ftsj3, Ampd3, Specc1, Zfp280d, Herc3, Ap2s1, Mrpl51, Smim7, Dnaja2,
Trim63, Ano9, Commd2, Prr13, Cdc42ep2, Sprn, Cr1l, Ubxn11, Pacc1, Uap1, Rsad1, 4930519P11Rik, Npm3, Pdpn, Rpl15, Nanp, Ppp1r14d, Tspo2, Ndufb8, Abcc3, Prkch, Raf1, Hormad2, Rps4x, Treml4,
Brox, Dync2li1, Baz2a, Dpy19l1, Tex13c2, Cyp2j6, Ctsl, Mus81, Ska3, Smu1, Epb41l4a, Rab27a, Mllt6, Nup58, Kdelr2, Acot8, Pdia4, Fgf9, D630036H23Rik, Map7, Il6ra, Edrf1, Oas1b, Rbp7, Stx6,
Mapre2, Strip1, Irf1, Hoxd8, Fam53c, Rp1l1, Dpp9, Atp2a2, Tcf15, Tmem208, Gng12, Helb, Mpc1, Lrrc74b, Zfp36l1, Calcoco2, Supt5, Dmrtb1, Atg7, Cdkn2d, Psip1, Pklr, Nudt1, Fnbp1l, Npepps,
Rlf, Nt5dc1, Bpnt1, Arhgef18, Sh3rf1, Parvb, Akr1a1, Mrpl15, Amz2, Rad17, Fbxo4, Gnao1, Zfp456, Fabp3, Cpsf6, Dipk1a, Oas1g, Scarb1, Ppwd1, Smc6, Thrap3, Pxylp1, Gm49486, Nup133, Slc30a9,
Cnot8, Map3k12, Prrt3, Irgq, Fyn, Ryr3, Xpo5, Ppp1r15a, Gltp, Ttc17, Gabra5, Keap1, Lemd3, Ubxn8, Garem1, Pars2, Mtmr1, Cabin1, Snurf, Arhgef40, Actl7b, Grb10, Mchr1, Mettl4, Hormad1,
Trim6, Miip, Dnal1, Atg2a, Tnrc18, Aptx, Tmod1, Birc5, Tmem132b, Acsl3, Tspan14, Evc, Shroom2, Cog3, Rcbtb1, Pxmp4, Rbpms, Rbm14, H2ac4, Patz1, Mical1, 2210418O10Rik, Zfp358, Hira, Raet1e,
Pcdhga2, Irx6, Exoc1l, Ldhal6b, Lrrc24, Prss35, Fbxo5, Kif26a, Sh3bp2, Rhbdd1, Rrp36, Hoxa5, 9430097D07Rik, Hmgcr, Dffb, Tial1, Thoc3, Foxo1, Nedd8, Orc1, Bccip, Tesk1, Klk1, Rnf7l, Rbm10,
Churc1, Rpl37, Sgsm3, Aatf, Cfap20dc, 2310033P09Rik, Fip1l1, Steap4, Oasl1, Hdac7, Polr1e, Ptch1, Slc25a48, Wwc2, Pold3, Slc72a1, Gpatch4, Cyb561d1, Ovca2, Mrps22, Bend4, Rnf5, Sacs, Ppfia3, Galr3,
Cryba2, Casq1, Uqcr10, Rlbp1, Nlk, Tspan11, Cldn18, Rab1b, Pcdhgc5, Isg20, Zfp512b, H2ac20, Zfp950, Rbm15, Poc1b, Esyt3, Lrguk, Cgrrf1, Taf13, Tent2, Nrxn2, Arl2, Plcl1, Ints4, Wdr74,
Lrrfip2, Mrpl53, Zfp563, Arid1a, Tyw1, Uqcc1, Ak6, Galnt18, Cisd1, Zc3h4, Wnt5b, Sipa1l3, Meis2, Krtap2-20, Tmem221, Mtss1, Reep1, Slc27a3, U2af1l4, Imp4, Slc22a7, Lrrc73, Eomes, Mrfap1, Gnb2,
Zfp219, Pum2, Ddx42, Scn2b, Kctd1, Adck1, Pimreg, Ccdc171, Snap91, Ppp2ca, Tjap1, Upk2, Itgb3bp, Cyb5b, Swt1, Dusp19, B3galt1, Tbc1d1, Atrnl1, Txnl4b, Trp53rka, P2rx7, Dsg1b, Rassf5, Cenpx,
Zfat, Gm10801, Flrt3, Cenpv, Tmem219, Zfyve27, Ppargc1b, Fan1, Paf1, Gtf2e1, Zmiz1, Fam72a, Kif1c, Rbm7, Ndrg4, Cop1, Plce1, Ubr2, Rabif, Gm44503, Tomm34, Stat3, Washc3, Ccndbp1, Ferd3l,
Coq8a, Cisd3, Sirt1, Slc47a2, Zfp800, Prkcb, Upf3b, Ctdsp1, H2-Eb1, Ppia, Ephx2, Whr1, Zfp84, Shroom1, Gm28539, Foxl3, Ssh3, Esr2, Plp2, Mcur1, Igdcc3, Swap70, Mybl2, Rpl7, Pde4d,
Rasgef1a, Pptc7, Tmem167b, Chd6, Oas2, Gm10800, Slc68a1, Cars2, Wdr76, Cnot6l, Emb, Adamtsl3, Dhx16, Insm1, Gba1, Slc60a2a, Zfp36, Uqcc6, Zbtb5, Snrnp40, Fkbp3, Pde1c, H1f1, Cd109, Primpol,
Arid3b, Neurl1a, Pdlim7, Adgrl3, Stag1, Mrpl43, Nfat5, Rnf31, Igfals, Nrep, Rwdd4a, Ppip5k1, Krt80, Scfd1, Cldnd1, Nek3, Mnt, Pgap3, Dbr1, Mgll, C130050O18Rik, Zfp1004, Sh2d3c, Plk5, Cers6,
Megf8, Cyp2d22, Zkscan16, Pgap1, Ccs, Clasrp, Pnlip, Paip2, Aspm, Procr, Nxph4, Saysd1, Atg2b, Nsmaf, Gm10447, Elk1, Phactr1, Tmie, Adamtsl2, Psmd10, Slc22a5, Rab29, Gm4131, Ccdc17, Lsm2,
Unc79, Apex2, Gls, Palm3, Itm2b, Niban3, Ing1, Prdm5, Cavin1, Gdf1, Rcc1l, Nol12, Snapc3, Pcdhb14, Polr3gl, Trim68, Spast, C1d, Irak2, Dip2a, Kdm2b, Fam98c, Iglon5, Actn4, Mcmbp,
Abcg5, Rab8b, Ube2dnl1, Aco2, Zdhhc3, Chl1, Dmc1, Zfp639, Parm1, Krt75, Spata25, Necab1, Dusp6, Defb3, Fam81a, Trafd1, Rpl11, Cuta, Dock7, Otud3, Chst11, Eml2, Ptms, Akap11, Cox8a,
Mims2, Ngp, Setd1b, 4933408J17Rik, Gemin2, Gng3, Ptges3, Cfap54, Nup160, Pi4k2a, Abhd15, Cbl, Ubn2, Phka1, Fam174c, Kmt2b, Ncoa5, Fig4, Elmod2, Rad51ap2, Tmod4, Bphl, Supt6, Wdr47, Czib,
Brd4, Nme6, Fetub, Acot4, Emc10, Zfp652, Dnajc25, Eml6, Foxo6, Rcsd1, Zbtb47, Tnnt2, Maskbp3, Xxylt1, Khdrbs1, Mfsd1, Nanog, Il1rap, Abhd18, Lipt1, Nfkbid, Zfp410, Arv1, Eogt, Pgm2l1,
Clk2, Grap, Tmem59, Gm3625, Khsrp, Sdccag8, Lin54, Rbm43, Slc23a4, Det1, Fam111a, Gsap, Ccdc192, Slc16a10, Sharpin, Eef1akmt1, Ccdc191, Chmp6, A730049H05Rik, Ttyh2, Wwox, Mospd3, Btnl9, Dmtn, Gga1,
Faap24, Mak16, Fdx2, Uap1l1, Pcm1, Atg4b, Ppard, Psme3ip1, Stk39, Wtap, Lpcat3, Eml5, Hps5, Utp4, Metrn, Bcat2, Gm28557, Ddx50, Glt8d1, Shc1, Cep192, Nat8f4, H3c1, Ado, Exosc5,
Gnb1, Irf9, Pgpep1l, Tom1, Rnf26rt, Ccdc116, Tdrd3, Ttll6, AA474408, Rcn1, Ghitm, Tlcd2, Sptbn4, Dok2, Adck2, Arid2, Pigyl, Rbis, Ten1, Unc80, Mtdh, Mblac1, Emg1, Ikzf4, Cops7b,
Wdr36, Gtf2h3, Ppm1k, Tnip2, Adprh, Zfp248, Atg12, Bptf, Tmc2, Fam3a, Map4, Dda1, Uqcrc2, Tmed9, Wdr13, Gm5784, Pabpc6, Mrpl4, Mterf2, Lman2, Cast, Hars2, Zmym2, Klc4, Gm9817,
Tnni2, Txn2, Qrsl1, Ormdl2, Tysnd1, Glcci1, Lhb, Gjb4, Prrc2b, Rbbp4, Nkap, Ptprc, Gapdhs, Adh5, Utp6, Map7d3, Fam110c, Dyrk1a, Grk4, Nop14, Spata17, Lrrc7, Cyb5r1, Abracl, Apela,
Pax5, Ak2, Arrdc5, Ltbr, Hnf1b, Rbmx2, Ptgr3, Tango2, Frs3, Aldh18a1, Ophn1, Lin7c, Ect2l, Gm42791, Acox3, Farsa, Nme3, Dcaf15, Nectin1, Pmf1, Pikfyve, Crcp, Nrxn1, Gabpa, Shisa7,
Ddx31, Cdh24, Ovol3, Tepsin, Lsm6, Mbd4, Timp2, Frg2f1, Dhps, Dhx8, Kbtbd2, Ykt6, Nkapl, Ppp1r36, Cdk18, Echs1, Drc3, Zfp322a, Mrpl17, Cux2, Uqcc2, 1700102P08Rik, Pak6, Ubp1, Arap2,
Nol6, Mzt1, Tmeff2, Plekhg2, Commd8, Col8a2, Xrra1, Trmt13, Polr2f, Igdcc4, Nhp2, Sarnp, Ifitm7, Prom2, Gm37988, Pde4a, Hhex, Phlda3, Chkb, Zfp516, Lig1, Peds1, Srrd, Eri1, Dtwd2,
Rhoc, Rad23a, Ocln, Inpp5k, Rnf170, Tspan32, Hnrnpul2, Wiz, Scara3, Cog8, Mrpl27, Ndufaf8, Nenf, Pacs1, Dhx29, Dll3, Cdk17, Crat, Med4, Zim1, Prpf38a, Cacna1d, Hspa4, Rexo5, Cdc42se1,
Thoc6, U2af1, Lrp2, Pcgf1, Mdk, Nsf, Cbx8, Ubald1, Cep290, Snx2, Pmp22, Prdm6, Eif2b1, Zdhhc7, Msi1, Frmd4b, Runx3, Sema4g, Eral1, Arel1, Ankrd16, Bcl11a, Fbxl3, Scrib, Mok,
Mettl1, Srxn1, Katnbl1, H2bc4, Ubr4, Cobll1, Frmd8, Cd22, Zfp111, Mlec, Wnt6, Zcrb1, H2-Q6, Rnpc3, Pcdhga5, Mpst, Slc66a2, Neurl2, Adnp2, Tgfbr2, Adprs, Bmi1, Riiad1, Cd55b, Zfp518a,
Trmt6, Fndc5, Pkd2, Tdg, Kifc1, Cops5, Pmm2, Tfg, Raver1, Ctbp2, Kdm8, Rbks, Kif20a, Zfp935, Ggt1, Thap1, Ppp1r14bl, Slc7a6, Tab1, Eif3k, Gfpt2, Commd7, Yif1a, Cited4, Surf6,
Dnm2, Polr2a, Pnrc1, Apoc2, Gm10718, Agap3, Prdx6, Gpc5, H2ac6, Nav2, Tdrd12, Irag2, Numbl, Rad51b, Cabyr, Filip1l, Rbmx, Cptp, Tomm40, Fem1al, Strap, Ccdc117, Crocc, Serpinb6a, Atp1b2,
Ebag9, Ndst3, Efnb1, Emsy, Miga2, Matr3, Atg3, Ccdc71, Hrob, Tomm40l, Gys1, Haus2, Zc3h12a, Myo3b, Sh3glb2, Vangl2, Ccnq, Sema3b, Cry1, Wfdc3, Hnrnpu, Shisal2a, Gm3336, Tnks2, Rc3h1,
Fuz, Tdrkh, Cetn4, Lmf1, Rptor, Trim36, Ice2, Garin1a, Ccser2, Marcks, Gm12185, Gask1b, Dnmt1, Spata7, Tmem242, Zfp874a, Cklf, Rpl30, Nr2e1, Pik3c2g, Phf10, Trio, Qsox1, Zmat3, Tmem214,
Zbtb6, Ikbkb, Cdk5, Gli2, Mrps17, Stk32b, Copb1, Nup93, Vps26c, 6820408C15Rik, Vcpip1, Pank3, Sfxn3, Slc6a17, Zbtb2, Dhx37, Fkbp1a, Mfsd2b, Urgcp, Lhx3, Shisa4, Hnrnpd, Timm44, Clasp2, Pram1,
Ino80d, F2rl2, Ganab, Men1, 4921504E06Rik, Ncf1, Apoo, Hmbox1, Dync1h1, Leng8, Rnf19a, Clec16a, Rab11b, Traf6, Ttn, Rundc1, Vdac1, Pole, Adgra2, Ddr1, Rps11, Zfand3, Efcab12, Zfhx3, Zfp821,
Trim23, Cad, Polr2i, Grhl1, Galp, Ppp1r7, Slc44a2, Sos2, Rtbdn, Pop4, Ift27, Nelfcd, 2610318N02Rik, Zfp81, Oas3, Zeb2, Fam186a, Mocs1, Dctpp1, Rdh12, Gm21974, Rusc1, Cbx6, Lmna, Ice1,
Nudt12, Cavin3, Tcp11x2, Mageb16, Lkaaear1, Dgka, Poll, Sec24d, Usp36, Cth, Gm28051, Bdp1, Klhl22, Prickle4, Tm9sf2, Pgap4, Bean1, Gatb, Cdc7, Zfp51, Pdhb, Map3k14, Gng10, Kcnj12, Bhmt2,
Nr5a2, Mmp9, Zfp382, Scn5a, Fam178b, Larp1, Col13a1, Oprk1, Zfp457, Papolb, Pdzd2, Unc93b1, Bola3, Patl2, Plb1, Suds3, Ctc1, Msh3, Tlk1, Spg21, Smim19, Fer, Ube3a, Trdmt1, Rpl35,
Eif2b3, Dnpep, Tgfb1, Zfp607b, Csf1, Fam228b, Ints6l, Slc67a2, C2cd2, Nprl2, Kat8, Arl4a, Ikbke, Ptpn9, Golga2, Zfp82, Rnf187, Sv2c, Gm10190, Cep78, Polq, Dph2, Man1c1, Etv5, Osgin2,
Clec2d, Efcab11, Naxd, Ufd1, Ip6k2, Zfp275, Sh3bgrl2, Dph6, Phldb2, Banp, Atox1, Rnf34, Prkn, Dnajc14, Capzb, Ammecr1, Tamm41, Npm1, Tspan33, Zswim9, Hmg20a, Foxp2, Mc3r, Arrdc3, Ccdc25,
Sox15, Zfp169, Zfp882, Hand1, Phldb1, Bivm, Hip1r, Zfp646, Zfp41, Brsk1, Rwdd1, Zfp276, Pet117, Fgf1, Washc4, Fbxl18, Ccl25, Dnajc3, Smpd5, Fnip2, Arxes2, Mettl26, Ppif, Padi6, Cep70,
Nkd2, Adamtsl5, Taco1, Mettl9, Rpl23, Ankrd34b, Utp20, Anxa5, Bcan, Ankrd37, Kcnj8, Kif5b, Cc2d2a, Fkbp8, Fkbp5, Rasl2-9, Slc35f2, Pgap2, Gm20662, Sh3gl2, Camta1, Tmem183a, Ergic2, Ankrd45, Acot13,
B9d2, Map3k10, Lrrc40, Ccsap, Junb, Fbxo48, Kcnc2, Dhx38, Arfip2, Ccdc170, Odad4, Simc1, Mettl22, 2310009B15Rik, Psmb8, Mgrn1, Ppie, Cryzl2, Erbin, Npffr1, Trappc6a, Cxxc1, Scara5, Lsm7, Unc50,
Rps20, Zfp605, Sphk2, Gga2, Cct3, Stk11, Zfp846, Fancf, Bub1, Shank2, Afap1l2, Suclg2, Atp1b3, Dhx32, Traf3ip3, Acot11, Stn1, Gng2, Rheb, Pkp2, Rpp30, Lztfl1, Cox8c, Amer1, Pawr,
Inpp5d, Ttbk2, Sod1, Leprot, Klhl17, Ostm1, Nubp1, Cd320, Sox14, Sorcs1, Plekhj1, Tnfaip1, Gm26920, Cbr3, Phf20, Dnaja4, Tmem240, Dph1, Agtr1b, Grina, Rnf157, Tktl1, Kcnj16, Gne, Mrpl13,
Gm10840, Marchf4, Mamdc4, Pabir1, H2az2, Slc5a2, Stox2, Snrnp35, Trpa1, Tlcd1, Gm5444, Lrrc8b, Inhca, Zfp91, Atp8b1, Clhc1, Pex13, Srrm2, Rap2c, Gna13, Cd44, H2ac21, Stk3, Cdc37l1, Ccdc134,
Spata22, Ybx3, Fbxw5, Smad5, Ovol2, Rsbn1, Prmt6, Dmkn, Ksr1, Hmgn2, Zfp428, Ttc24, Fastkd2, Fbl, Coro1c, Smg9, Mrpl38, G6pc3, Samd9l, Rnf13, Snapc2, H2bc12, Abat, Cntln, Prag1,
Ift70a2, Erp44, Nfatc4, Ppp1r11, Ap1m1, Prelid3b, Mbtps2, Jarid2, Tnfrsf13b, Mob3a, Polrmt, Acad10, Fbxo11, Npc2, Osgep, Dennd6a, Rdh10, Eefsec, Cdc20b, Zfp263, Wdr90, Echdc1, Cd164, Gng7, Zswim8,
Fkbp7, Xpo7, F8a, Homer1, Ipo13, Samd8, Chd1, Eef1d, Tmem40, Zfp667, Tma7, Cdc42ep3, Ptcd3, Zfp446, Spin1, Fgf15, Mrps16, Nfkb1, Ankra2, Tgfb3, Krt86, Bmp2k, Vsig10, Styk1, Cyb5d1,
Srsf3, Hic1, Nsmce1, Cdkl3, Ranbp17, Nhsl1, Map6, Nfkbie, Zfyve19, Gm19345, Slc4a8, Fam162a, Sema6b, Qki, Fbxo34, Fbxo33, Brwd3, Ano6, Rpl36, Lats2, Klhdc2, Hr, Gphr, Magea2, Arf4,
Galnt6, Eif1, Oser1, Dhdds, Galm, Rhbdf2, Dock2, Pitpna, Cst3, Ahctf1, Sema6c, Nrtn, Fam50a, Rab11fip3, Smyd4, Cul1, Pdcl2, Fubp3, Ndufa9, Xbp1, Hspa14, Vapa, Abca3, Ttf1, Skic3,
Actb, Adamts17, Cdca7l, Ahdc1, Mlst8, Brms1, Tmem41b, Neurl4, Dtx3l, Lrig2, Cyyr1, Pip4p1, Cfap61, Fbp2, Pnpla3, Map4k3, Trim8, Map3k7, Dennd1c, Rnf220, Nsmce2, Mecom, Itpka, Xpc, Gbf1,
Gspt2, Nfs1, 1700028K03Rik, Zswim7, Slc35e3, Ank3, Vti1a, Derl3, Tfeb, Plekha2, Anxa3, Chac1, Thsd7b, Nbn, Sack1h, Rbms1, Mest, Klhdc7b, Psrc1, Atg9a, Spred3, Nckap1, Sfrp5, Phkb, Arl1,
Fktn, Stk10, Cox11, Klf16, Zfp28, Kif1b, Cdk11b, Parp12, Tprkb, Bst1, Kbtbd6, Ssbp4, Cfap263, Lats1, Ccdc60, Gpr85, A530084C06Rik, Nop9, Ark2c, Washc2, Haghl, Ascl1, Frs2, Traf1, Zfp426,
Ndrg3, Icmt, Arhgap27, Abca8b, Syne3, Rai1, Xrcc5, Fpgt, Cenpu, Pheta2, Armc9, Cpap, Xpot, Ramacl, Spta1, Bmyc, Kcnn3, E2f4, Atp5mk, Ebp, Igsf8, Selenbp1, Cog6, Galnt7, Tsen54,
Slc2a6, Prickle1, Krt16, Apool, Usp1, Asf1a, Vbp1, Slc9a5, Naa16, Zfp770, AB124611, Nexmif, Tbce, Lifr, Bloc1s1, Ccdc68, Zfp819, Bsdc1, Slc20a1, Gm43517, Alkbh5, Ttc21b, Rps17, Gabrg3, Pla2g12a,
St6galnac2, Vps50, Sack1d, Pdzd7, Dolpp1, B4galnt1, Xaf1, Gsx1, Vgll2, Atxn7, Tmbim1, Adss1, H2bc22, Mlh3, Gprasp1, Lmo7, Cdk10, Capns1, Racgap1, Fance, Adgrb3, Znrf1, Pan3, Psma1, Calml3,
Map3k3, Itga4, Zbtb33, Inpp4a, Bod1, Fdx1, Cfap119, Sp4, Entrep1, Slc45a1, Ccdc50, Trim28, Kctd15, Rnf111, Tmem50b, Arhgef10, Syn1, Tnfsf9, Krtcap2, Ttpal, Helq, U2surp, Vps52, Nosip, Vwa2,
Gm28047, Zfp87, Pign, Bhlhb9, Hoxd3, Uvssa, Ghdc, Emc7, Sec61g, Stbd1, Irf6, Mrpl42, Itgal, Podn, Alg2, Phka2, Meltf, Tceal1, Ipo5, Gpi1, Cnnm2, Tfdp2, 4930558K02Rik, Neurl1b, Kif17,
Ccser1, Amt, Trub1, Ipmk, Fis1, Slc11a1, Srp68, Trnau1ap, Otulin, Ddx19a, Prtg, Sapcd1, Tpi1, Aacs, Timm22, Paics, Large2, Gmpr2, Mpnd, Zbtb41, Grin2b, Gfod2, Spata45, Lrrc1, Zbtb9,
Gata2, Cdh10, Usp39, Pusl1, Vkorc1l1, Elf2, Rapsn, Pgk1, Mex3c, Slc60a2b, Usp20, H2ac25, Eif4a3l1, Col18a1, F930017D23Rik, Entpd6, Them4, Atp23, Acap2, Mdh1, Rpa3, Pdcd6, Nid2, Cct4, Hes5,
Zmiz2, Tbl3, Rad51ap1, Marchf2, Hipk3, Stk17b, Map2k6, Npc1, Slc44a3, Bhlhe40, Il20ra, Snapc4, Synj2, Klhl25, Nmi, Ripk1, Ehd1, Rpl7a, Yipf4, Krt4, Faxc, Dmac2, Plrg1, H13, Xrcc2,
Aldh1a2, Ing3, Ephx4, Gpbp1l1, Yjefn3, Mdga1, Rragc, Eid2b, Vps26a, Rps6kc1, Ermp1, Gpr108, Uck2, Rbfox2, Cggbp1, Slc4a7, Adamts7, Mief2, Csmd1, Lysmd3, Tbc1d22b, Akap17b, Atxn7l3b, Cdh5, Axin1,
Crot, Gmfb, Kcnk5, Ttc19, Pgp, Smim8, Fancl, Dctn3, Raly, N4bp3, Cip2a, Fez2, Golm1, Gata3un, Tex14, Cyb561, Gpr3, Igkc, Abcb9, Eif3l, Pcdha5, Zfp354b, Usp12, Polr1g, Alpk3,
Fv1, Dppa5a, Tmem234, Ppil2, Cfl2, Smad2, Kdm6b, Tdrd5, Coq6, Cdv3, Swi5, Kcnn2, D430019H16Rik, Nos1ap, 4933427D14Rik, Asxl2, Stam, Galk2, Gm28308, Fzd2, Coa7, Rufy1, Mat2b, Dcun1d2, Bend5,
Zfp354c, Ezhip, Zfp462, Cs, Lnpep, Knstrn, Ccdc3, Mettl25, Mrps18b, Tsga10, Casr, Rrbp1, Dhrs3, Coasy, Srpk1, Macrod2, Gcc2, Ccnd2, Ss18, Fam120c, Tek, Pcgf5, Cdc50b, Arrdc1, Rbsn,
Trip11, Plag1, Cpd, Slc8b1, Cacna2d4, Zbtb45, Actr6, Nol11, Insc, Pja2, Oat, Nudt4, Ube2z, Pdlim4, Ndel1, Utp15, Dnaaf6, Prkar1b, Chtop, Gnb3, Tsc2, Atp11a, Prpf31, Eif2b5, Chka,
Mmd, Eef1b2, 1700069L16Rik, Rpl4, Tmem38b, Lhfpl7, Gk, Hecw2, Cfap57, Ubn1, Hnrnpf, Ccdc160, 4930469K13Rik, Ltb4r2, Foxj3, Commd3, Wdr77, Rab26, Mbnl3, Rps12, Setd2, Ccdc167, Tubg2, Odad3, Skic2,
Il6st, Ccdc63, Ripply1, Klhdc8b, Zfp7, Urb2, Cimap2, Actl6a, Fhip2b, Tia1, Pih1d2, Mrto4, Bend7, Ccnf, Taok2, Sdhc, Chrac1, Smarcd2, Rnf214, R3hcc1l, Slc61a1, Arl14ep, Tmem9, Trappc4, Ccdc88a,
Ugt1a6a, Hexa, Avpr1b, Rnf114, Pitrm1, Smarcd1, Irak4, Alg1, Heatr6, Kctd19, Esrrg, Gm21969, Ubap2l, Insig2, Lrch3, Syce1l, Lmtk2, Ube2d2a, Elavl4, Dele1, Trap1, Trim34a, Trim3, Pitx2, Isl1,
Gpr88, Asph, Dtd2, Tgfbr1, Fancd2os, Abhd17c, Pigz, Yipf3, Eef2k, Alkbh7, Nherf1, Timm17a, Trps1, Des, Nrg1, Adss2, Tgfb1i1, Psmb9, Rwdd2b, Dhrs13, Olig2, Spata3, Ift140, Snrpf, Cdca2,
Pdxk, Cnppd1, Cyp20a1, Tbcel, Btd, Krt18, Prpf4, Psmb2, Pold1, Sertad3, Plxnb2, Ppp1r1a, 4930522L14Rik, Rab11a, Stxbp3, Fry, Gtf2i, Wfdc10, Ccnd1, Npdc1, Trim44, Ddx60, Peg10, Skor1, Sft2d1,
Tle2, Rtn4, Ska2, 4833439L19Rik, Rad23b, Anapc5, Myt1, Mif, Litaf, Slc29a3, Spopl, Ptbp1, Bub3, Get1, Cfap157, Lactb2, Wwp1, CN725425, Aplp1, Ccdc47, Tgds, Bcor, Abcb4, Mkx, Nufip2,
BC034090, Rgs22, Cdk19, Rell1, Smim26, Fam53b, Rbm19, Vcpkmt, Mrpl49, Sf3b2, Rnf126, Apc2, Kctd13, Usp8, Rtca, Impdh2, Lrch4, Smim29, Fsd1l, Unc13b, Dusp13, Nup88, Timm10b, Insr, Naa30,
Twf1, Pdgfa, Apbb1ip, Garnl3, Rin3, Robo1, AY074887, Rnf2, Sesn2, Rhebl1, Mcts2, Rps15, Akt1, Gnai3, Gla, Pramel7, Slc16a3, Med20, Rpl24, Ppp1r3c, Scap, 4933424G06Rik, Myh14, Hspb1, Tamalin,
Kcnj4, Asz1, Crk, Ryr1, Ctsh, Ubr3, Ttc5, Slc35b3, Vgll4, Mib2, Scfd2, Lamp1, Spo11, Slc25a22, Tmod3, Cct8, Ankrd24, Plod2, Ppp1r16a, Klhl24, Snta1, Btbd8, Cdkn1b, Trappc14, Smc1b,
Trpc4ap, Pcdhgb5, Ppil3, Rps8, Fgf6, Camsap1, Gm9949, Cblc, Kpna1, Zfp408, Mrps12, Tcf19, Zfp532, Osbpl3, Ak3, Eci2, Fnip1, Mta2, Tex46, Eaf2, Pde11a, Airim, Alg9, Zfp513, Ffar1,
Kcnip2, Snx22, Treml6, Lrp3, Cul5, Sfswap, Wrap53, Pou5f2, Nek7, Enpp2, Cnot3, Rnf19b, Sephs1, Hif1an, Ndufa5, Tyw2, Cdon, Etfa, Cdk2ap2, Nectin2, Hells, Adgrb1, Tmem196, Cox7a1, Ifitm3,
Ldah, Npsr1, Slc10a3, Zfp689, Edem1, Slc16a9, Fam13c, Denr, Phf3, Lpin3, Il13ra1, Akt2, Prim2, Pcdh1, Gpx8, Pxdc1, Rcn2, Oas1d, Lypd5, Dlx2, Rigi, Kcnh1, Tor3a, Jmjd1c, Gabra1,
Eif2ak3, Mmp15, Tmed7, Gck, Nudt16l1, Adgrg3, Ctcfl, Tm7sf2, Ndufaf4, Copg1, Pml, Snx32, Gtsf1, Bltp3b, Nfu1, Slc2a1, Tmem106c, Zfyve16, Borcs6, Hoxd10, Rpl29, Tspan12, Syt9, Eef2, Pitpnb,
Ippk, Rbm8a2, Slc9b1, Gss, Gpsm2, Mcoln3, Ppp1r18, Sil1, Surf1, Acp1, Mbtps1, Fam161b, Ets2, Foxf1, Tnrc6c, Adcy3, Rps6ka5, Ppp4r4, Kars1, Tmem33, Smarcad1, Erlec1, Spout1, Mapk12, Srgap1,
Gm20449, Rbm12b2, Tube1, Arsk, Ssmem1, Alg11, Actr8, Csrp2, Dvl2, Ccdc86, Gm11992, Ccdc152, Rpl21, Rprd1b, E2f6, Bclaf3, Zfp691, Chek1, Mrtfb, Mrpl33, Kcnk1, Dnajc7, Umps, Tmf1, Esyt1,
Zswim3, Scyl1, Usp47, Gas2l2, Prep, Zfp526, H3-3a, Ipp, Spag8, Sgo1, Dlg1, Sez6, Arl5a, Trim2, Scamp2, Klf10, Nkx6-2, Zfp981, Tunar, Jph1, Ighv1-69, Tmt1a3, Il1r2, Ahnak2, Tgs1,
Vps35l, Col8a1, Abcd4, Hspa1b, Nemf, Colec12, Mtif2, Zfp398, Itgb4, Chn2, Sft2d2, Fblim1, Ythdf3, Hnrnpa0, Zfp799, Fxr1, Flt1, Slx4ip, Adsl, Arf5, Irx2, Gemin6, Nicn1, Rpusd1, Lcorl,
Slc25a12, Fastk, Stk31, Ido2, Slc33a1, Uba6, Rabep2, Tbc1d20, Mllt3, Tinagl1, Bsn, Slc9a6, Ccny, Lca5l, Lyn, Atp5if1, Srsf5, Trmt44, Trmt10b, Dydc1, Gbp4, Grap2, Trip4, Apobec3, Rassf3,
Marchf11, Myo19, Eif2d, Pigc, Anapc10, Chad, Ehbp1, Btla, Gpa33, Phf7, Tcam1, Ly6e, Slc38a2, Nxf2, Septin10, Dact3, Babam1, Mcm4, Rmnd5b, Ppp4r1, St6galnac4, Rhog, Adam32, Crls1, Angptl8,
Celf3, Itga8, Bin1, Ppm1d, Plpp5, C1qtnf4, Cdh26, Leprotl1, Gdpd5, Rffl, Cdh3, Atp1a1, Gm9955, Nfic, Dpp6, Zbtb34, Pla2g6, Urod, Hykk, Sec61a1, Sdk2, Rasgrp1, Aicda, Spice1, Svil,
Mageh1, 1700012B07Rik, Jkamp, Huwe1, 8030441M13Rik, D3Ertd751e, Dap, Vegfa, Col16a1, Fdft1, Xntrpc, Spic, Grm2, Tpx2, Nxnl2, Cfap100, Unc5a, Coro7, D8Ertd738e, Zfyve9, Apeh, Eef1akmt3, Mapk6, Hook3, Myh9,
Krt42, Chmp4c, Upp1, Dctn5, Spink10, Ppp2r2d, Cyp2ab1, 9430015G10Rik, Dock1, Cdiptos, Dhcr24, Arhgap32, Ube2e1, Haus7, Ddx43, Gnl2, Coro1b, Map2, Gtf2ird2, Tpm4, Gsn, Psma7, Trib1, Tmem52, Arpc1b,
Taf10, Gramd1b, Exog, Klf5, Cep72, Ndufa10, Gm17349, Crhr2, Arap1, Pik3c2b, Myl6b, Napepld, Ywhaq, Nans, Cemip2, Fam187b, Nubpl, Aqr, Trim7, Morf4l1, Tmem220, Fndc4, Cops9, Hmga1, Mmab,
Siglech, Smco2, Pabpn1, Rps16, Nr2c2, Cpox, Swsap1, Smad4, Prpf8, Yeats2, Inpp5b, Rreb1, Rbm6, Arl2bp, Lamb2, Polr3h, Parva, Kctd8, Sema4b, Pkp3, Cfap91, Ccdc51, Nop2, Acss1, Pex19,
Tbc1d19, Pecr, Fstl5, Hrh1, Fadd, Vash1, D16Ertd472e, Dnal4, Ccdc148, Carm1, Gtpbp10, Hs1bp3, Zfp790, Aspscr1, Vgf, Dyrk3, Mbd5, Eif2b4, Zfp558, Ccdc106, Rrm2b, Pacsin1, Arpc3, Mtpap, Vps13c,
Traip, Slain1, Snrpd3, Irx4, Adk, Srfbp1, Bltp3a, Csnk2b, Slc26a2, Pfas, Atg9b, Uhrf1, Rock2, Polr2j, Abca14, Laptm4b, Tbc1d2b, Dtnbp1, Hspa2, Psph, Chd5, Trim47, Lrrn4cl, Ptn, Pdx1,
Pdcd2, Foxs1, Mfap1a, Pyroxd1, Acacb, Atf7ip, Pcf11, Gdf7, Ubap2, Slc37a1, Ppm1h, Bbs12, Etv1, Peli3, Rab11fip1, Etl4, Tspyl4, Map3k15, Csnk1g1, Mob1b, Ipo4, Gm3252, Zfp383, Lama3, Wbp2,
Zfp113, Nabp2, Rgs5, Map3k20, Nat3, Dner, Rpl26, Ppfibp1, Cgn, Rb1cc1, Rnf213, Dnaaf4, Camk1d, Arid3a, Aldh1a3, Aldh2, Crybg1, Tnk1, Nrgn, 2410002F23Rik, Septin1, Bcl2l10, Ctu2, Brdt, Scd2,
Htra2, Cars1, Tsg101, Slc25a26, Tra2b, Pik3r5, Rad21, Akap7, Spsb4, Top3b, Mphosph8, Ang, Rnft1, Trim41, Smarce1, Srsf2, Epm2a, Ndufs8, L2hgdh, Cap1, Lrp10, Syp, Golga3, Fsip1, H2bc3,
1810049J17Rik, St13, Rsl24d1, Tmx1, Ppm1m, Rpp14, Eaf1, Fancb, Trim66, Lin37, Exo1, Snapc5, Adam22, Tppp, Pogk, Fgd4, Tbrg1, Ddx25, Pigl, Tfap4, Exoc6b, Pex7, Sgsm1, Carinh, Dhx33,
Actr3b, Pccb, Mettl15, Peli2, Tal1, Cdc42se2, Zup1, Mblac2, Brsk2, Hacd2, Pet100, Rps6ka1, Dgkb, Slc12a8, Clta, Reep4, Spry2, Dynlt5, Gadd45g, Stpg1, Pkmyt1, Atf5, Mrm1, Zbtb8a, Mms22l,
Lpcat2, Irf2bpl, Rpusd2, Dpf2, Gnal, Cul2, Ceacam19, Slc25a42, Map10, Zfp260, F3, Zfp407, Ccdc71l, Chadl, Kif13a, Nfix, Hlcs, Parp14, Ifitm2, Actn3, Ppp1r15b, Chmp7, Fam89b, Creb3l4, Zfp503,
Gfra1, Fgfrl1, Coq4, Dna2, Xlr3a, Scyl3, Ttl, Ube2v2, Ppm1a, Ube2g2, Urb1, Msrb1, Mipep, Cdipt, Gm20708, Mtrr, Ppp1r3f, Hspb8, Amn, 9130213A22Rik, Bok, Atp10d, Slc15a3, Rsrc1, Shank1,
Pias2, Ubxn10, Slco4a1, Chtf8, Fam219b, Riox1, Pld4, Zfp947, Tmem67, Rnf207, Ppil6, Spon1, Armh3, Hmces, Islr2, Mrpl23, Micall2, Csde1, Dhrs7b, Relch, Negr1, Qars1, Zfp566, St6galnac6, Epb41l4b,
B930094E09Rik, Reep3, Ilrun, Cyp4f39, Ube2i, Nup205, Ccdc61, Nqo1, Mapkapk2, Ptpn2, Ube2j2, Cipc, Cxcl3, Tmem235, Rgs3, Eif4e2, BB014433, Ubxn7, Lcor, Rfx5, Brd2, Aldh6a1, Cep152, Ptcd1, Scg5,
Tango6, Eva1b, Arpc4, Sprtn, Clk3, C2cd4b, Tgoln1, Mapk1ip1l, Srsf4, Uba1, Cldn34c1, Mterf3, Psmb6, Rps6, Tbc1d5, Hnrnpab, Myef2, Ap1g1, Wdsub1, Ube3b, Kcne3, H1f10, Dnai7, Dnajc6, Maoa,
Golga5, Drc10, Rnaseh2b, Ephb3, Cyth1, Polr2b, Vamp4, Pnpla1, Zfp182, Nfya, Lim2, Mphosph9, Hsd17b8, Prickle2, Topors, Lrrc31, Lypd6, Qpctl, Fam222a, Mapt, Cpne4, Fbxl8, Otub1, Nuak1, Klf2,
Smim10l1, Rsbn1l, Rsph3b, Sin3a, Troap, Slc9a7, Cckbr, Lmbr1l, Ccdc28a, Nup214, Rbm44, Zfp984, Rfx4, Plekho1, Mrpl2, Mpzl2, Grb2, Zfr2, Tub, Ly6g6e, Gtf2a2, Shcbp1l, H1f4, Bcl7c, Plk1
